Thyroid Male 30-39
Homo sapiens, Enrichr library GTEx Tissues V8 2023

Set type: genes expressed above or below average in a tissue or tissue sample
Resource: https://gtexportal.org/home/

Up-regulated or higher (100):
- AFAP1L2 (actin filament associated protein 1 like 2)
- AMELY (amelogenin Y-linked)
- ATP13A4 (ATPase 13A4)
- BMP8A (bone morphogenetic protein 8a)
- C16orf89 (chromosome 16 open reading frame 89)
- CDC50B (cell division cycle 50 P4-ATPase accessory subunit B)
- CLN5 (CLN5 lysosomal BMP synthase)
- COL23A1 (collagen type XXIII alpha 1 chain)
- CPQ (carboxypeptidase Q)
- CRYGN (crystallin gamma N)
- CTSB (cathepsin B)
- CYTH2 (cytohesin 2)
- DIO1 (iodothyronine deiodinase 1)
- DUOX2 (dual oxidase 2)
- EPOR (erythropoietin receptor)
- EXOC3L2 (exocyst complex component 3 like 2)
- FOXE1 (forkhead box E1)
- FREM2 (FRAS1 related extracellular matrix 2)
- FSCN2 (fascin actin-bundling protein 2, retinal)
- GAL3ST3 (galactose-3-O-sulfotransferase 3)
- GFRA2 (GDNF family receptor alpha 2)
- GOLGA8M (golgin A8 family member M)
- GOLGA8R (golgin A8 family member R)
- GRK1 (G protein-coupled receptor kinase 1)
- HHEX (hematopoietically expressed homeobox)
- HIRA (histone cell cycle regulator)
- HOOK3 (hook microtubule tethering protein 3)
- IFT140 (intraflagellar transport 140)
- INPP5J (inositol polyphosphate-5-phosphatase J)
- ISM1 (isthmin 1)
- IVD (isovaleryl-CoA dehydrogenase)
- IYD (iodotyrosine deiodinase)
- KCNC3 (potassium voltage-gated channel subfamily C member 3)
- KCNJ16 (potassium inwardly rectifying channel subfamily J member 16)
- KLHL14 (kelch like family member 14)
- KNSTRN (kinetochore localized astrin (SPAG5) binding protein)
- LCN12 (lipocalin 12)
- LIPG (lipase G, endothelial type)
- LPCAT2 (lysophosphatidylcholine acyltransferase 2)
- LRP2 (LDL receptor related protein 2)
- LRP8 (LDL receptor related protein 8)
- MBD6 (methyl-CpG binding domain protein 6)
- MGAT4C (MGAT4 family member C)
- MNMIP1 (manchette microtubule inner protein 1)
- MPPED2 (metallophosphoesterase domain containing 2)
- MROH1 (maestro heat like repeat family member 1)
- MUC15 (mucin 15, cell surface associated)
- NKX2-1 (NK2 homeobox 1)
- NPNT (nephronectin)
- OR2A1 (olfactory receptor family 2 subfamily A member 1)
- OR2A42 (olfactory receptor family 2 subfamily A member 42)
- OR2T8 (olfactory receptor family 2 subfamily T member 8)
- PARM1 (prostate androgen-regulated mucin-like protein 1)
- PAX8 (paired box 8)
- PBX4 (PBX homeobox 4)
- PCSK2 (proprotein convertase subtilisin/kexin type 2)
- PDE8B (phosphodiesterase 8B)
- PKHD1L1 (PKHD1 like 1)
- PLA2G6 (phospholipase A2 group VI)
- PLA2R1 (phospholipase A2 receptor 1)
- PLEKHH1 (pleckstrin homology, MyTH4 and FERM domain containing H1)
- PLVAP (plasmalemma vesicle associated protein)
- PPP1R13B (protein phosphatase 1 regulatory subunit 13B)
- PRKX (protein kinase cAMP-dependent X-linked catalytic subunit)
- PRTG (protogenin)
- RASSF4 (Ras association domain family member 4)
- RCBTB1 (RCC1 and BTB domain containing protein 1)
- RGL3 (ral guanine nucleotide dissociation stimulator like 3)
- SALL1 (spalt like transcription factor 1)
- SALL4 (spalt like transcription factor 4)
- SCX (scleraxis bHLH transcription factor)
- SEMA3D (semaphorin 3D)
- SHISA2 (shisa family member 2)
- SLC12A8 (solute carrier family 12 member 8)
- SLC16A11 (solute carrier family 16 member 11)
- SLC17A5 (solute carrier family 17 member 5)
- SLC25A29 (solute carrier family 25 member 29)
- SLC26A4 (solute carrier family 26 member 4)
- SLC26A7 (solute carrier family 26 member 7)
- SLC4A11 (solute carrier family 4 member 11)
- SLC4A5 (solute carrier family 4 member 5)
- SLC5A8 (solute carrier family 5 member 8)
- SLCO2A1 (solute carrier organic anion transporter family member 2A1)
- SNX1 (sorting nexin 1)
- SNX22 (sorting nexin 22)
- ST3GAL1 (ST3 beta-galactoside alpha-2,3-sialyltransferase 1)
- SUCNR1 (succinate receptor 1)
- TBL1Y (transducin beta like 1 Y-linked)
- TCERG1L (transcription elongation regulator 1 like)
- TG (thyroglobulin)
- TPMT (thiopurine S-methyltransferase)
- TPO (thyroid peroxidase)
- TSHR (thyroid stimulating hormone receptor)
- VEGFA (vascular endothelial growth factor A)
- WDR72 (WD repeat domain 72)
- WFDC8 (WAP four-disulfide core domain 8)
- ZNF114 (zinc finger protein 114)
- ZNF486 (zinc finger protein 486)
- ZNF804B (zinc finger protein 804B)
- ZNF90 (zinc finger protein 90)
